iModulon: TdcAR/CadC iModulon
Species: Escherichia coli K-12 MG1655
Database: iModulonDB, dataset precise815
Regulator: TdcA or TdcR or CadC
Category: Amino Acid Metabolism
Overlap with the known regulon: precision 75%, recall 100%
Method: independent component analysis of an RNA expression compendium
Expression variance explained: 0.51%

Member genes:
- aceE (b0114): pyruvate dehydrogenase E1 component [Nucleotide transport and metabolism]
- grcA (b2579): stress-induced alternate pyruvate formate-lyase subunit [Function unknown]
- tdcG (b4471): L-serine deaminase III [Amino acid transport and metabolism]
- tdcF (b3113): putative enamine/imine deaminase [Amino acid transport and metabolism]
- tdcE (b3114): 2-ketobutyrate formate-lyase/pyruvate formate-lyase 4 [Energy production and conversion]
- tdcD (b3115): propionate kinase [Nucleotide transport and metabolism]
- tdcC (b3116): threonine/serine:H(+) symporter [Amino acid transport and metabolism]
- tdcB (b3117): catabolic threonine dehydratase [Amino acid transport and metabolism]
- tdcA (b3118): DNA-binding transcriptional activator TdcA [Transcription]
- dtpC (b4130): dipeptide/tripeptide:H(+) symporter DtpC [Amino acid transport and metabolism]
- cadA (b4131): lysine decarboxylase 1 [Amino acid transport and metabolism]
- cadB (b4132): lysine:cadaverine antiporter [Amino acid transport and metabolism]
